# transmembrane receptor protein tyrosine kinase signaling pathway (GO:0007169)

Organism: Danio rerio
Source: FishEnrichr library GO Biological Process 2018
Set type: genes annotated to a Gene Ontology biological process

Genes (51):
efs, lcp2b, shc2, foxo4, src, pdgfc, hgfa, csk, shc3, efnb2a, pdgfd, sla1a, shc1, efnb1, si:ch211-197l9, mtcl2, ptk6a, znf106b, kdr, fgfr4, si:ch73-335l21, si:ch73-340m8, efnb2b, foxo3a, igf1rb,
rspo1, znf106a, fgf1a, efna5b, mapkapk2a, irs1, pgfb, lcp2a, si:ch211-284e13, matk, ptk2ab, irs4a, lepr, tnk1, abl1, tnk2b, frk, ngfb, igf1ra, col1a1a, ngfa, foxo3b, ptk6b, si:dkeyp-117b11, tec,
mapkapk2b
